Organism: Mus musculus
Source: DIANA-TarBase v9

Targets supported by HITS-CLIP (4):
- Hyou1 (hypoxia up-regulated 1)
- Lrrc32 (leucine rich repeat containing 32)
- Clta (clathrin light chain A)
- Klhl42 (kelch-like 42)

microRNA: mmu-miR-5136
